Organism: Homo sapiens
Source: TFLink, small- and large-scale evidence

Targets (15):
HLA-DMA, HLA-DMB, HLA-DOA, HLA-DOB, HLA-DPA1, HLA-DPB1, HLA-DQA1, HLA-DQA2, HLA-DQB1, HLA-DQB2, HLA-DRA, HLA-DRB1, HLA-DRB3, HLA-DRB4, HLA-DRB5

Transcription factor: RFXAP (regulatory factor X associated protein)
